# decreased protein phosphorylation

Organism: Schizosaccharomyces pombe
Source: PomBase single-locus phenotype annotations

A cellular process phenotype in which the phosphorylation of one or more specific proteins, or of specific protein sites, occurs to a lower extent than normal.

Genes whose perturbation gives this phenotype (43):
- alp7 (kinetochore-associated protein Alp7): alp7-4A (amino_acid_mutation, Not assayed or wild type, Western blot assay) PMID:23770679
- ase1 (antiparallel microtubule cross-linking factor Ase1): ase1-S640A,S683A,S688A,S693A (amino_acid_mutation, Not assayed or wild type, Western blot assay) PMID:19686686
- bhd1 (folliculin bhd1): bhd1delta (deletion, Western blot assay) PMID:34805795
- bub1 (protein kinase Bub1): bub1-P* (amino_acid_mutation, Not assayed or wild type, Western blot assay) PMID:12606573
- cdc10 (DNA-binding transcription factor, MBF transcription factor complex subunit Cdc10): cdc10-S732A (amino_acid_mutation, Not assayed or wild type, gel electrophoresis) PMID:24006488; cdc10-S720A (amino_acid_mutation, Not assayed or wild type, gel electrophoresis) PMID:24006488
- cdc12 (cytokinetic formin Cdc12): cdc12-6A (amino_acid_mutation, Not assayed or wild type, Western blot assay) PMID:29343550
- cdc18 (MCM loader): cdc18+ (wild_type, Knockdown, Western blot assay) PMID:17531813
- cdc2 (cyclin-dependent protein kinase Cdk1/Cdc2): cdc2-as (amino_acid_mutation, Not assayed or wild type, Western blot assay) PMID:34402513
- cdc25 (protein tyrosine phosphatase Cdc25): cdc25-9A (amino_acid_mutation, Not assayed or wild type, Western blot assay) PMID:10523629; cdc25-S99A,S359A (amino_acid_mutation, Not assayed or wild type, Western blot assay) PMID:9774107; cdc25-S99A (amino_acid_mutation, Not assayed or wild type, Western blot assay) PMID:9774107
- cdk9 (P-TEFb-associated cyclin-dependent protein kinase Cdk9): cdk9-T120G (amino_acid_mutation, Not assayed or wild type, Western blot assay) PMID:29899453; cdk9deltaC (partial_amino_acid_deletion, Not assayed or wild type, cell growth assay) PMID:22508988; cdk9-T212A (amino_acid_mutation, Not assayed or wild type, cell growth assay) PMID:22508988
- cdr1 (serine/threonine protein kinase (NIM1 family) Cdr1/Nim1): cdr1-K41A (amino_acid_mutation, Not assayed or wild type, Western blot assay) PMID:31644361
- cdr2 (serine/threonine protein kinase Cdr2): cdr2-E177A (amino_acid_mutation, Overexpression, Western blot assay) PMID:36574843; cdr2-1-330(deltaC-KA1) (partial_amino_acid_deletion, Overexpression, Western blot assay) PMID:36574843
- ckb1 (CK2 family regulatory subunit Ckb1): ckb1delta (deletion, Western blot assay) PMID:19136623; ckb1delta (deletion, Other) PMID:19136623
- crb2 (DNA repair protein): crb2-S548A (amino_acid_mutation, Not assayed or wild type, Electrophoretic mobility shift assay data) PMID:20679485; crb2-K619M (amino_acid_mutation, Not assayed or wild type, Electrophoretic mobility shift assay data) PMID:20679485; crb2-T215A (amino_acid_mutation, Not assayed or wild type, Electrophoretic mobility shift assay data) PMID:20679485; 1 more
- dis1 (TOG/XMAP215 microtubule plus end tracking polymerase Dis1): dis1-T279A,S293A,S300A (amino_acid_mutation, Not assayed or wild type, Western blot assay) PMID:7628693; dis1-S551A,S556A,S590A (amino_acid_mutation, Not assayed or wild type, Western blot assay) PMID:7628693
- dis2 (type 1 serine/threonine-protein phosphatase catalytic subunit Dis2): dis2-T316A (amino_acid_mutation, Not assayed or wild type, Western blot assay) PMID:29899453
- dsk1 (SR protein-specific kinase Dsk1): dsk1delta (deletion, tryptic phosphopeptide mapping assay used in automatic assertion) PMID:32062975; dsk1delta (deletion, Other) PMID:39789818
- fnp1 (folliculin complex subunit fnp1): fnp1delta (deletion, Western blot assay) PMID:34805795
- gad8 (serine/threonine protein kinase (AGC family) Gad8): gad8-K263C (amino_acid_mutation, Not assayed or wild type, Western blot assay) PMID:33137119
- hta1 (histone H2A alpha): hta1-S121A (amino_acid_mutation, Not assayed or wild type, Enzyme assay data) PMID:29769606; hta1-K119E (amino_acid_mutation, Not assayed or wild type, Enzyme assay data) PMID:29769606; hta1-K119Q (amino_acid_mutation, Not assayed or wild type, Enzyme assay data) PMID:29769606; 1 more
- hta2 (histone H2A beta): hta2-K119E (amino_acid_mutation, Not assayed or wild type, Enzyme assay data) PMID:29769606; hta2-K119D (amino_acid_mutation, Not assayed or wild type, Enzyme assay data) PMID:29769606; hta2-K119Q (amino_acid_mutation, Not assayed or wild type, Enzyme assay data) PMID:29769606; 1 more
- imp2 (F-BAR domain protein Imp2): imp2-28A (amino_acid_mutation, Knockdown, Western blot assay) PMID:34402513; imp2-11A (amino_acid_mutation, Not assayed or wild type, Western blot assay) PMID:34402513
- isp7 (2-oxoglutarate-Fe(2+) oxygenase superfamily protein): isp7+ (wild_type, Overexpression, Western blot assay) PMID:24344203
- kin1 (MARK/PAR-1 kinase Kin1): kin1(16A) (amino_acid_mutation, Not assayed or wild type, microscopy) PMID:29249658; kin1-as1 (amino_acid_mutation, Not assayed or wild type, microscopy) PMID:29249658
- klp9 (kinesin-6 family microtubule motor protein Klp9): klp9-S>A (amino_acid_mutation, Not assayed or wild type, Western blot assay) PMID:19686686
- lsk1 (P-TEFb-associated cyclin-dependent protein kinase Lsk1): lsk1-F353G (amino_acid_mutation, Not assayed or wild type, Western blot assay) PMID:29899453
- mei2 (RNA-binding protein Mei2): mei2-9A (amino_acid_mutation, Not assayed or wild type, Enzyme assay data) PMID:24741065
- pat1 (serine/threonine protein kinase Ran1/Pat1): pat1-114 (amino_acid_mutation, Not assayed or wild type, Western blot assay) PMID:9201720
- pck2 (protein kinase C Pck2): pck2delta (deletion, Western blot assay) PMID:19625445
- pom1 (DYRK family cell polarity protein kinase Pom1): pom1-2 (unknown, Not assayed or wild type, Western blot assay) PMID:18328707; pom1+ (wild_type, Overexpression, Western blot assay) PMID:18328707; pom1delta (deletion, Western blot assay) PMID:32101481
- rad4 (BRCT domain protein Rad4): rad4-E368K (amino_acid_mutation, Not assayed or wild type, Western blot assay) PMID:24663817
- rgf1 (RhoGEF family guanine nucleotide exchange factor Rgf1): rgf1delta (deletion, Western blot assay) PMID:19037094
- sin1 (MAP kinase-interacting protein Sin1): sin1-L357A,F361A (amino_acid_mutation, Not assayed or wild type, Western blot assay) PMID:28264193
- spc7 (outer kinetochore KNL network protein, KNL-1 family member, blinkin, Spc7): spc7-9TA (amino_acid_mutation, Not assayed or wild type, Western blot assay) PMID:22521786
- ste11 (DNA-binding transcription factor Ste11): ste11-T305A,T317A (amino_acid_mutation, Not assayed or wild type, Western blot assay) PMID:15713656
- sty1 (mitogen-activated protein kinase Sty1): sty1delta (deletion, microscopy) PMID:32023460; sty1delta (deletion, Western blot assay) PMID:31911490
- swi6 (heterochromatin (HP1) family chromodomain protein Swi6): swi6-S18-S24A (amino_acid_mutation, Not assayed or wild type, Western blot assay) PMID:19136623
- tea1 (cell end marker Tea1): tea1delta (deletion, Western blot assay) PMID:18328707
- tor1 (TORC2 serine/threonine protein kinase Tor1): tor1-D2137A (amino_acid_mutation, Not assayed or wild type, Western blot assay) PMID:28264193
- tor2 (TORC1 serine/threonine protein kinase Tor2): tor2-13 (amino_acid_mutation, Not assayed or wild type, Western blot assay) PMID:38051102; tor2-L2048S (amino_acid_mutation, Not assayed or wild type, Western blot assay) PMID:38051102
- wee1 (protein kinase Wee1): wee1-4A (amino_acid_mutation, Not assayed or wild type, Western blot assay) PMID:31644361
- wis1 (mitogen-activated protein kinase kinase Wis1): wis1-NLS (amino_acid_insertion, Not assayed or wild type, Western blot assay) PMID:12181336; wis1-LA (amino_acid_mutation, Not assayed or wild type, Western blot assay) PMID:12181336; wis1-AAA (amino_acid_mutation, Not assayed or wild type, Western blot assay) PMID:9718372; 1 more
- xlf1 (XRCC4-like factor xlf1): xlf1-S192A (amino_acid_mutation, Not assayed or wild type, Enzyme assay data) PMID:25533340; xlf1-T180A (amino_acid_mutation, Not assayed or wild type, Enzyme assay data) PMID:25533340

Further genes annotated to more specific terms (155):
amk2, apm1, ark1, atf1, atg13, bch1, byr1, byr2, caa1, cbs2, cdc11, cdc13, cdc15, cdc20, cdc22, cdc7, cds1, cdt1, cfr1, cgs1, chk1, cig2, cka1, cki3, ckk2,
clp1, cmk1, cpc2, csc1, ctp1, cts1, cyr1, ent3, epe1, fcp1, gar2, gcn2, gpd1, gsk3, gtr1, hhp2, hsk1, hsp9, hus1, igo1, jmj1, klp2, ksg1, lem2, lkh1,
lrs1, lsg1, maf1, mak2, mak3, mcm4, mcs4, mcs6, mde4, mid1, mip1, mis4, mkh1, mob1, moe1, mor2, mph1, mpr1, mrc1, mre11, msc1, mus81, myh1, nak1, nbs1,
nrs1, nsk1, pab1, pap1, par1, pdp1, pef1, pin1, pka1, pmh1, pmk1, pmo25, pmp1, ppk18, ppk32, prs1, psk1, psm1, psm3, ptc1, ptc3, pyp1, pyp2, rad1, rad17,
rad21, rad26, rad3, rad9, rap1, rct1, rec11, rec12, rfc3, rga2, rga4, rgp1, rho2, ric1, rnc1, rpc34, rrn7, rum1, ryh1, sck1, sck2, scr1, sds22, set9, sfc4,
shk1, sid4, sog2, spg1, spk1, spp1, spt5, srb10, ssb1, ssb3, ssp1, ssp2, ste20, swi1, swi3, tad3, tdh1, tel1, tel2, tpx1, trs1, trx1, tti1, tti2, vam6,
wat1, win1, wis4, ypt3, zfs1

Identifier: FYPO:0002679
Synonyms: reduced protein phosphorylation
Parent terms: is a abnormal protein phosphorylation
Child terms with annotated genes: decreased protein phosphorylation during vegetative growth (171); decreased protein phosphorylation during nitrogen starvation (13); decreased protein phosphorylation during meiotic cell cycle (5); decreased protein phosphorylation during glucose starvation (8)
